Organism: Homo sapiens
Source: Enrichr library Rare Diseases GeneRIF ARCHS4 Predictions
Set type: genes associated with a disease
Resource: https://www.ncbi.nlm.nih.gov/gene/about-generif

Genes (200):
A2ML1 ABCA12 ACTN4 ADGRF4 AHNAK2 ALOX12B ALOXE3 ALS2CL ANXA8 ANXA8L1 APP ARF3 ARHGAP23 ARHGEF4 ASPRV1 ATP2A2 ATRN BCL2L2 CALML3 CALML5 CAMSAP2 CAPN1 CAPNS2 CASP14 CDC42BPB
CDH3 CDSN CEP170B CERS3 CKMT1A CKMT1B CLCA2 CLTB CLTC CNOT12 COL17A1 CRYBG2 CTC-518B2.8 CTNNA1 CWH43 DAB2IP DEFB4A DMKN DNAJB2 DNAJC5 DSC1 DSC2 DSC3 DSG1 DSG3
DSP DST DUOXA1 DUSP7 DVL1 EIF4G1 EPB41L1 EPHA2 EPS8L2 EVPL EXOC6B FAT2 FBXO2 FERMT1 FGFBP1 FLNB FOXN1 GIPC1 GJB2 GJB3 GJB4 GJB5 GJB6 GPC1 GPR87
GRHL3 HR IFFO2 IL20RB IL36G IL36RN IRF6 ITGA3 ITGA6 ITGB6 IVL JUP KCTD11 KIF1C KLK5 KLK7 KPLCE KPRP KRT1 KRT10 KRT14 KRT16 KRT16P3 KRT17 KRT5
KRT6A KRT6B KRT6C KRT75 KRTDAP LAD1 LAMA3 LAMB3 LAMC2 LCE1F LCE2A LCE2B LCE2C LCE2D LCE6A LGALS7 LGALS7B LIMA1 LORICRIN LRRC8A LY6D LY6G6C LYNX1 LYPD3 MAP3K6
MAP4 MFN2 MICALL1 MINK1 MPRIP MTSS2 NCCRP1 NCKAP1 NCS1 NDRG1 NDST1 NECTIN1 NFE2L1 NIBAN2 PDXK PERP PGLYRP3 PGLYRP4 PI3 PITPNM3 PKP1 PKP3 PLCH2 PLEKHG5 PLXNA1
PNLIPRP3 PPARD PPL PPP1R13L PPP2R2C PRNP PTHLH PTPN11 RAD23B RHOD RP1-20N18.10 RPS6KA4 S100A14 S100A7 S100A7A SACK1B SACK1G SACK1H SBSN SCRIB SDC1 SERINC2 SERPINB12 SERPINB13 SERPINB5
SFN SH2D5 SLC27A4 SPINK5 SPRR1A SPRR1B SPRR2A SPRR2B SPRR2D SPRR2E SPRR2G SPTAN1 SPTBN2 TACSTD2 TGM1 TINAGL1 TJP2 TMEM63B TNS4 TP63 TRIM29 WFDC5 YWHAG ZDHHC5 ZNF750

Gene list: Auditory neuropathy
